Disease: myopia
Species: Danio rerio
Database: Alliance of Genome Resources disease annotations
Description: A refractive error characterized by the inability to see farther objects clearly.
Identifier: DOID:11830
Synonyms: myopias; near-sightedness; nearsightedness; near vision; short-sightedness
Parent terms: is a refractive error
Child terms with annotated genes: congenital stationary night blindness (24); joint laxity, short stature, and myopia (1); Donnai-Barrow syndrome (2); multiple epiphyseal dysplasia with myopia and deafness (2); Cohen syndrome (2); degenerative myopia (7); High Myopia (1)
Evidence codes: IEA electronic annotation; TAS traceable author statement

Associated genes (33):
- adora2aa (adenosine A2a receptor a): implicated via orthology, IEA based on Adora2a (Mmu)
- adora2ab (adenosine A2a receptor b): implicated via orthology, IEA based on Adora2a (Mmu)
- arr3a (arrestin 3a, retinal (X-arrestin)): implicated via orthology, IEA based on ARR3 (Hsa)
- arr3b (arrestin 3b, retinal (X-arrestin)): implicated via orthology, IEA based on ARR3 (Hsa)
- col1a1a (collagen, type I, alpha 1a): implicated via orthology, IEA based on COL1A1 (Hsa)
- col1a1b (collagen, type I, alpha 1b): implicated via orthology, IEA based on COL1A1 (Hsa)
- col2a1a (collagen, type II, alpha 1a): implicated via orthology, IEA based on COL2A1 (Hsa)
- col2a1b (collagen, type II, alpha 1b): implicated via orthology, IEA based on COL2A1 (Hsa)
- cpsf1 (cleavage and polyadenylation specific factor 1): implicated via orthology, IEA based on CPSF1 (Hsa)
- fbn1 (fibrillin 1): implicated via orthology, IEA based on FBN1 (Hsa)
- hgfa (hepatocyte growth factor a): implicated via orthology, IEA based on HGF (Hsa)
- hgfb (hepatocyte growth factor b): implicated via orthology, IEA based on HGF (Hsa)
- igf1 (insulin like growth factor 1): implicated via orthology, IEA based on IGF1 (Hsa)
- lama2 (laminin subunit alpha 2): implicated via orthology, IEA based on LAMA2 (Hsa)
- loxl3a (lysyl oxidase like 3a): implicated via orthology, IEA based on LOXL3 (Hsa)
- loxl3b (lysyl oxidase like 3b): implicated via orthology, IEA based on LOXL3 (Hsa)
- lrp2a (low density lipoprotein receptor-related protein 2a): implicated, TAS (mw90) PMID:31457013; TAS (mw1) PMID:21379331
- lrpap1 (low density lipoprotein receptor-related protein associated protein 1): implicated, TAS (zf3843) PMID:36261846 | implicated via orthology, IEA based on LRPAP1 (Hsa)
- lum (lumican): implicated, TAS PMID:33691248 | implicated via orthology, IEA based on LUM (Hsa)
- mmp2 (matrix metallopeptidase 2): implicated via orthology, IEA based on MMP2 (Hsa)
- p4ha2 (procollagen-proline, 2-oxoglutarate 4-dioxygenase (proline 4-hydroxylase), alpha polypeptide 2): implicated via orthology, IEA based on P4HA2 (Hsa)
- parla (presenilin associated, rhomboid-like a): implicated via orthology, IEA based on PARL (Hsa)
- parlb (presenilin associated, rhomboid-like b): implicated via orthology, IEA based on PARL (Hsa)
- pax6a (paired box 6a): implicated via orthology, IEA based on PAX6 (Hsa)
- pax6b (paired box 6b): implicated via orthology, IEA based on PAX6 (Hsa)
- primpol (primase and polymerase (DNA-directed)): implicated via orthology, IEA based on PRIMPOL (Hsa)
- rasgrf1 (Ras protein specific guanine nucleotide releasing factor 1): implicated via orthology, IEA based on RASGRF1 (Hsa)
- sco2 (synthesis of cytochrome C oxidase 2): implicated via orthology, IEA based on SCO2 (Hsa)
- slc39a5 (solute carrier family 39 member 5): implicated via orthology, IEA based on SLC39A5 (Hsa)
- vdra (vitamin D receptor a): implicated via orthology, IEA based on VDR (Hsa)
- vdrb (vitamin D receptor b): implicated via orthology, IEA based on VDR (Hsa)
- znf644a (zinc finger protein 644a): implicated via orthology, IEA based on ZNF644 (Hsa)
- znf644b (zinc finger protein 644b): implicated via orthology, IEA based on ZNF644 (Hsa)

Further genes annotated to more specific terms (34):
- cabp4 (calcium binding protein 4)
- cacna1fa (calcium voltage-gated channel subunit alpha1 Fa)
- cacna1fb (calcium voltage-gated channel subunit alpha1 Fb)
- exorh (extra-ocular rhodopsin)
- gnat1 (G protein subunit alpha transducin 1)
- gnb3a (G protein subunit beta 3a)
- gnb3b (G protein subunit beta 3b)
- gpr179 (G protein-coupled receptor 179)
- grk1a (G protein-coupled receptor kinase 1 a)
- grm6a (glutamate metabotropic receptor 6a)
- grm6b (glutamate metabotropic receptor 6b)
- gucy2d (guanylate cyclase 2D, retinal)
- gucy2f (guanylate cyclase 2F, retinal)
- gzf1 (GDNF inducible zinc finger protein 1)
- lrit3a (info leucine-rich repeat, immunoglobulin-like and transmembrane domains 3a)
- lrit3b (leucine-rich repeat, immunoglobulin-like and transmembrane domains 3b)
- lrp2b (low density lipoprotein receptor-related protein 2b)
- mhc2d8.45b1 (major histocompatibility complex class II d8.45b1)
- mhc2dab (major histocompatibility complex class II DAB gene)
- mhc2dbb (major histocompatibility complex class II DBB gene)
- mhc2dcb (major histocompatibility complex class II DCB gene)
- mhc2dgb (major histocompatibility complex class II DGB gene)
- nyx (nyctalopin)
- pde6b (phosphodiesterase 6B, cGMP-specific, rod, beta)
- rho (rhodopsin)
- rhol (rhodopsin, like)
- saga (S-antigen; retina and pineal gland (arrestin) a)
- sagb (S-antigen; retina and pineal gland (arrestin) b)
- slc24a1 (solute carrier family 24 member 1)
- slitrk6 (SLIT and NTRK-like family, member 6)
- trpm1a (transient receptor potential cation channel, subfamily M, member 1a)
- trpm1b (transient receptor potential cation channel, subfamily M, member 1b)
- vps13a (vacuolar protein sorting 13 homolog A)
- vps13c (vacuolar protein sorting 13 homolog C)
